Set: cardiac neural crest
Species: Danio rerio
Database: FishEnrichr library Phenotype GeneRIF Predicted zscore
Set type: genes predicted for the term from their co-expression with genes already linked to it

Genes (106):
- hdac1 (histone deacetylase 1)
- heatr1 (HEAT repeat containing 1)
- cdk2 (cyclin dependent kinase 2)
- cdc6 (cell division cycle 6 homolog (S. cerevisiae))
- ssrp1a (structure specific recognition protein 1a)
- sass6 (SAS-6 centriolar assembly protein)
- rbpja (recombination signal binding protein for immunoglobulin kappa J region a)
- desi2 (desumoylating isopeptidase 2)
- irx7 (iroquois homeobox 7)
- slc43a1a (solute carrier family 43 member 1a)
- ajuba (ajuba LIM protein)
- actl6a (actin like 6A)
- hcfc1a (host cell factor C1a)
- smarcc1a (SWI/SNF related BAF chromatin remodeling complex subunit C1a)
- gna13b (G protein subunit alpha 13b)
- elavl1a (ELAV like RNA binding protein 1a)
- ezh2 (enhancer of zeste 2 polycomb repressive complex 2 subunit)
- ncaph (non-SMC condensin I complex, subunit H)
- ddx46 (DEAD-box helicase 46)
- ctnnb2 (catenin, beta 2)
- klf17 (KLF transcription factor 17)
- ninl (ninein-like)
- dvl2 (dishevelled segment polarity protein 2)
- apela (apelin receptor early endogenous ligand)
- dld (deltaD)
- ruvbl2 (RuvB-like AAA ATPase 2)
- vrtn (vertebrae development associated)
- uhrf1 (ubiquitin-like with PHD and ring finger domains 1)
- ttk (ttk protein kinase)
- ctnna1 (catenin alpha 1)
- pnn (pinin, desmosome associated protein)
- tjp3 (tight junction protein 3)
- gdf3 (growth differentiation factor 3)
- gspt1l (G1 to S phase transition 1, like)
- sae1 (SUMO1 activating enzyme subunit 1)
- med24 (mediator complex subunit 24)
- ryk (receptor like tyrosine kinase)
- sall4 (spalt-like transcription factor 4)
- asb11 (ankyrin repeat and SOCS box containing 11)
- esco2 (establishment of sister chromatid cohesion N-acetyltransferase 2)
- bms1 (BMS1 ribosome biogenesis factor)
- epb41l5 (erythrocyte membrane protein band 4.1 like 5)
- tbx16 (T-box transcription factor 16)
- racgap1 (Rac GTPase activating protein 1)
- akap12b (A-kinase anchoring protein 12b)
- prim1 (DNA primase subunit 1)
- snai1a (snail family zinc finger 1a)
- znf574 (zinc finger protein 574)
- rac1a (Rac family small GTPase 1a)
- ctbp1 (C-terminal binding protein 1)
- acvr2ba (activin A receptor type 2Ba)
- rrm2 (ribonucleotide reductase M2 polypeptide)
- nucleolin (nucleolin multifunctional protein)
- lft1 (lefty1)
- smarca4a (SWI/SNF related BAF chromatin remodeling complex subunit ATPase 4a)
- igf2bp1 (insulin like growth factor 2 mRNA binding protein 1)
- ddx39ab (DExD-box helicase 39Ab)
- dkc1 (dyskerin pseudouridine synthase 1)
- top2a (DNA topoisomerase II alpha)
- tdgf1 (teratocarcinoma-derived growth factor 1)
- tnpo2a (transportin 2a)
- ccnd1 (cyclin D1)
- cdt1 (chromatin licensing and DNA replication factor 1)
- metap2b (methionyl aminopeptidase 2b)
- ror2 (receptor tyrosine kinase-like orphan receptor 2)
- cdh1 (cadherin 1, type 1, E-cadherin (epithelial))
- smo (smoothened, frizzled class receptor)
- scrib (scribble planar cell polarity protein)
- smad5 (SMAD family member 5)
- irag2 (inositol 1,4,5-triphosphate receptor associated 2)
- her5 (hairy-related 5)
- panx1a (pannexin 1a)
- acvr1l (activin A receptor, type 1 like)
- rad21a (RAD21 cohesin complex component a)
- fbl (fibrillarin rRNA 2'-O-methyltransferase)
- wnt8a (wingless-type MMTV integration site family, member 8a)
- fgf3 (fibroblast growth factor 3)
- lama1 (laminin subunit alpha 1)
- mtrex (Mtr4 exosome RNA helicase)
- vangl2 (VANGL planar cell polarity protein 2)
- dock1 (dedicator of cytokinesis 1)
- her11 (hairy-related 11)
- nanog (nanog homeobox)
- rbmx (RNA binding motif protein X-linked)
- chd7 (chromodomain helicase DNA binding protein 7)
- pou5f3 (POU domain, class 5, transcription factor 3)
- sox11b (SRY-box transcription factor 11b)
- rarab (retinoic acid receptor, alpha b)
- plk1 (polo-like kinase 1 (Drosophila))
- snu13b (SNU13 homolog, small nuclear ribonucleoprotein b (U4/U6.U5))
- foxi1 (forkhead box i1)
- ctcf (CCCTC-binding factor (zinc finger protein))
- ncapd2 (non-SMC condensin I complex, subunit D2)
- cdc25b (cell division cycle 25B)
- pak4 (p21 protein (Cdc42/Rac)-activated kinase 4)
- arf1 (ARF GTPase 1)
- nipblb (NIPBL cohesin loading factor b)
- dtl (denticleless E3 ubiquitin protein ligase adapter)
- aspm (assembly factor for spindle microtubules)
- fzd7b (frizzled class receptor 7b)
- pwp2h (PWP2 small subunit processome component)
- fgfr1a (fibroblast growth factor receptor 1a)
- cnot8 (CCR4-NOT transcription complex, subunit 8)
- axin1 (axin 1)
- etv4 (ETS variant transcription factor 4)
- aurka (aurora kinase A)
